# TFDP2 (transcription factor Dp-2)

Organism: Homo sapiens
Source: TransmiR v3, ChIP-seq

Level 1: binding at a predicted promoter (95):
- hsa-let-7a-1
- hsa-let-7d
- hsa-let-7f-1
- hsa-let-7i
- hsa-mir-10395
- hsa-mir-1179
- hsa-mir-1180
- hsa-mir-1183
- hsa-mir-1184-1
- hsa-mir-12122
- hsa-mir-12127
- hsa-mir-12136
- hsa-mir-1225
- hsa-mir-1227
- hsa-mir-1233-1
- hsa-mir-1234
- hsa-mir-128-1
- hsa-mir-1301
- hsa-mir-1302-10
- hsa-mir-1302-3
- hsa-mir-15a
- hsa-mir-16-1
- hsa-mir-1843
- hsa-mir-2467
- hsa-mir-26a-1
- hsa-mir-3064
- hsa-mir-3139
- hsa-mir-3155a
- hsa-mir-3180-1
- hsa-mir-3180-2
- hsa-mir-3180-3
- hsa-mir-3180-4
- hsa-mir-3180-5
- hsa-mir-335
- hsa-mir-340
- hsa-mir-3613
- hsa-mir-3680-2
- hsa-mir-3921
- hsa-mir-4440
- hsa-mir-4441
- hsa-mir-4466
- hsa-mir-4488
- hsa-mir-4503
- hsa-mir-4520-2
- hsa-mir-4530
- hsa-mir-455
- hsa-mir-4659a
- hsa-mir-4660
- hsa-mir-4687
- hsa-mir-4696
- hsa-mir-4706
- hsa-mir-4712
- hsa-mir-4716
- hsa-mir-4726
- hsa-mir-4734
- hsa-mir-4741
- hsa-mir-4746
- hsa-mir-4755
- hsa-mir-4784
- hsa-mir-4793
- hsa-mir-5004
- hsa-mir-5009
- hsa-mir-5047
- hsa-mir-5093
- hsa-mir-5094
- hsa-mir-5189
- hsa-mir-564
- hsa-mir-5787
- hsa-mir-6073
- hsa-mir-6080
- hsa-mir-626
- hsa-mir-639
- hsa-mir-6501
- hsa-mir-6505
- hsa-mir-6511a-2
- hsa-mir-6717
- hsa-mir-6728
- hsa-mir-6733
- hsa-mir-6737
- hsa-mir-6752
- hsa-mir-6755
- hsa-mir-6770-2
- hsa-mir-6787
- hsa-mir-6788
- hsa-mir-6789
- hsa-mir-6797
- hsa-mir-6810
- hsa-mir-6825
- hsa-mir-6835
- hsa-mir-6859-2
- hsa-mir-7-1
- hsa-mir-7-2
- hsa-mir-7-3
- hsa-mir-7976
- hsa-mir-8072

Level 2: binding at a promoter supported by high-throughput data (179):
hsa-mir-877, hsa-mir-18a, hsa-mir-548ar, hsa-mir-6849, hsa-mir-6511a-1, hsa-mir-6775, hsa-mir-1914, hsa-mir-6759, hsa-mir-609, hsa-mir-106b, hsa-mir-4657, hsa-mir-6747, hsa-mir-3662, hsa-mir-3917, hsa-mir-548d-1, hsa-mir-6770-1, hsa-mir-636, hsa-mir-3128, hsa-mir-1248, hsa-mir-4781, hsa-mir-3198-2, hsa-mir-597, hsa-mir-1292, hsa-mir-6838, hsa-mir-591,
hsa-mir-3939, hsa-mir-6840, hsa-mir-8055, hsa-mir-550a-1, hsa-mir-4653, hsa-mir-1236, hsa-mir-1244-1, hsa-mir-2909, hsa-mir-17, hsa-mir-3940, hsa-mir-4744, hsa-mir-93, hsa-mir-924, hsa-mir-5690, hsa-mir-6750, hsa-mir-6515, hsa-mir-6879, hsa-mir-6783, hsa-mir-30b, hsa-mir-942, hsa-mir-130b, hsa-mir-3115, hsa-mir-4515, hsa-mir-6741, hsa-mir-940,
hsa-mir-3610, hsa-mir-939, hsa-mir-6816, hsa-mir-6516, hsa-mir-25, hsa-mir-4745, hsa-mir-6804, hsa-mir-6889, hsa-mir-6734, hsa-mir-16-2, hsa-mir-4774, hsa-mir-5697, hsa-mir-6780a, hsa-mir-3651, hsa-mir-664a, hsa-mir-6749, hsa-mir-4771-2, hsa-mir-101-2, hsa-mir-3912, hsa-mir-4642, hsa-mir-3618, hsa-mir-643, hsa-mir-6862-2, hsa-mir-20a, hsa-mir-1254-1,
hsa-mir-324, hsa-mir-6852, hsa-mir-301b, hsa-mir-3652, hsa-mir-4644, hsa-mir-3916, hsa-mir-548a-3, hsa-mir-588, hsa-mir-4519, hsa-mir-5585, hsa-mir-6766, hsa-mir-6739, hsa-mir-4779, hsa-mir-1289-1, hsa-mir-640, hsa-mir-301a, hsa-mir-30d, hsa-mir-558, hsa-mir-6862-1, hsa-mir-4438, hsa-mir-1306, hsa-mir-19a, hsa-mir-7110, hsa-mir-4727, hsa-mir-5582,
hsa-mir-3677, hsa-mir-611, hsa-mir-6770-3, hsa-mir-1908, hsa-mir-6824, hsa-mir-4751, hsa-mir-4707, hsa-mir-1178, hsa-mir-19b-1, hsa-mir-1266, hsa-mir-4633, hsa-mir-6812, hsa-mir-454, hsa-mir-4720, hsa-mir-6839, hsa-mir-15b, hsa-mir-4721, hsa-mir-548l, hsa-mir-6511b-1, hsa-mir-1539, hsa-mir-3654, hsa-mir-6070, hsa-mir-6807, hsa-mir-6767, hsa-mir-6832,
hsa-mir-5000, hsa-mir-544b, hsa-mir-3150a, hsa-mir-4485, hsa-mir-4470, hsa-mir-4504, hsa-mir-2277, hsa-mir-6802, hsa-mir-548bb, hsa-mir-103a-2, hsa-mir-6768, hsa-mir-933, hsa-mir-6512, hsa-mir-1825, hsa-mir-92a-1, hsa-mir-623, hsa-mir-6511b-2, hsa-mir-499a, hsa-mir-6133, hsa-mir-579, hsa-mir-6853, hsa-mir-30c-1, hsa-mir-6803, hsa-mir-6778, hsa-mir-4766,
hsa-mir-3146, hsa-mir-635, hsa-mir-6893, hsa-mir-4782, hsa-mir-5583-2, hsa-mir-3163, hsa-mir-320a, hsa-mir-548u, hsa-mir-647, hsa-mir-3680-1, hsa-mir-765, hsa-mir-586, hsa-mir-762, hsa-mir-3122, hsa-mir-3199-2, hsa-mir-30e, hsa-mir-4672, hsa-mir-3165, hsa-mir-6857, hsa-mir-4517, hsa-mir-32, hsa-mir-4738, hsa-mir-6859-3, hsa-mir-4747, hsa-mir-5001,
hsa-mir-4444-1, hsa-mir-630, hsa-mir-4258, hsa-mir-580
